Disease: cap myopathy
Species: Homo sapiens
Database: GenCC gene-disease validity submissions
Identifier: MONDO:0015753

Genes (3):
- MYPN (myopalladin): supportive (autosomal dominant, Orphanet) PMID:28220527
- TPM2 (tropomyosin 2): supportive (autosomal dominant, Orphanet) PMID:17846275 PMID:20301465
- TPM3 (tropomyosin 3): supportive (autosomal dominant, Orphanet) PMID:20554445
